Organism: Macaca mulatta
Source: Gene Ontology annotations
Aspect: cellular component
Evidence codes: IBA biological aspect of ancestor; IEA electronic annotation

Genes annotated directly (3):
- DDX18 (DEAD-box helicase 18): part of, IBA
- IMP3 (IMP U3 small nucleolar ribonucleoprotein 3): part of, IEA
- IMP4 (IMP U3 small nucleolar ribonucleoprotein 4): part of, IEA

Further genes annotated to more specific terms (94):
- A0A5F8A835
- AATF (apoptosis antagonizing transcription factor)
- BMS1 (BMS1 ribosome biogenesis factor)
- BOP1 (BOP1 ribosomal biogenesis factor)
- BYSL (bystin like)
- CASP8 (caspase 8)
- DCAF13 (DDB1 and CUL4 associated factor 13)
- DDX54 (DEAD-box helicase 54)
- DHX37 (DEAH-box helicase 37)
- DIMT1 (DIM1 rRNA methyltransferase and ribosome maturation factor)
- DNTTIP2 (deoxynucleotidyltransferase terminal interacting protein 2)
- EBNA1BP2 (EBNA1 binding protein 2)
- EMG1 (EMG1 N1-specific pseudouridine methyltransferase)
- EXOSC10 (exosome component 10)
- F6SX23
- F6UCW2
- FBL (fibrillarin)
- FBLL1 (fibrillarin like 1)
- FCF1 (FCF1 rRNA-processing protein)
- FSAF1 (40S small subunit processome assembly factor 1)
- FTSJ3 (FtsJ RNA 2'-O-methyltransferase 3)
- HEATR1 (HEAT repeat containing 1)
- KRI1 (KRI1 homolog)
- KRR1 (KRR1 small subunit processome component homolog)
- LOC698056 (DDB1- and CUL4-associated factor 13)
- LOC718909 (ribosomal protein S27a)
- LTV1 (LTV1 ribosome biogenesis factor)
- MAK16 (MAK16 homolog)
- MPHOSPH10 (M-phase phosphoprotein 10)
- MRTO4 (MRT4 homolog, ribosome maturation factor)
- NAT10 (N-acetyltransferase 10)
- NGDN (neuroguidin)
- NIP7 (nucleolar pre-rRNA processing protein NIP7)
- NOB1 (NIN1 (RPN12) binding protein 1 homolog)
- NOC2L (NOC2 like nucleolar associated transcriptional repressor)
- NOC4L (nucleolar complex associated 4 homolog)
- NOL10 (nucleolar protein 10)
- NOL6 (nucleolar protein 6)
- NOL7 (nucleolar protein 7)
- NOP14 (NOP14 nucleolar protein)
- NOP56 (NOP56 ribonucleoprotein)
- NOP58 (NOP58 ribonucleoprotein)
- NOP9 (NOP9 nucleolar protein)
- NSA2 (NSA2 ribosome biogenesis factor)
- PDCD11 (programmed cell death 11)
- PES1 (pescadillo ribosomal biogenesis factor 1)
- PPAN (peter pan homolog)
- PRKDC (protein kinase, DNA-activated, catalytic subunit)
- PWP2 (PWP2 small subunit processome component)
- RCL1 (RNA terminal phosphate cyclase like 1)
- RIOK1 (RIO kinase 1)
- RIOK2 (RIO kinase 2)
- RIOK3 (RIO kinase 3)
- RPS11 (ribosomal protein S11)
- RPS13 (ribosomal protein S13)
- RPS14 (ribosomal protein S14)
- RPS16 (ribosomal protein S16)
- RPS19BP1 (ribosomal protein S19 binding protein 1)
- RPS27 (ribosomal protein S27)
- RPS28 (ribosomal protein S28)
- RPS4X (ribosomal protein S4 X-linked)
- RPS5 (ribosomal protein S5)
- RPS7 (ribosomal protein S7)
- RPS9 (ribosomal protein S9)
- RRP1 (ribosomal RNA processing 1)
- RRP1B (ribosomal RNA processing 1B)
- RRP36 (ribosomal RNA processing 36)
- RRP7A (ribosomal RNA processing 7 homolog A)
- RRP9 (ribosomal RNA processing 9, U3 small nucleolar RNA binding protein)
- RRS1 (ribosome biogenesis regulator 1 homolog)
- SLX9 (SLX9 ribosome biogenesis factor)
- SNU13 (small nuclear ribonucleoprotein 13)
- SRFBP1 (serum response factor binding protein 1)
- TBL3 (transducin beta like 3)
- TSR1 (TSR1 ribosome maturation factor)
- UTP11 (UTP11 small subunit processome component)
- UTP14A (UTP14A small subunit processome component)
- UTP14C (UTP14C small subunit processome component)
- UTP15 (UTP15 small subunit processome component)
- UTP18 (UTP18 small subunit processome component)
- UTP20 (UTP20 small subunit processome component)
- UTP23 (UTP23 small subunit processome component)
- UTP25 (UTP25 small subunit processome component)
- UTP4 (UTP4 small subunit processome component)
- UTP6 (UTP6 small subunit processome component)
- WDR12 (WD repeat domain 12)
- WDR3 (WD repeat domain 3)
- WDR36 (WD repeat domain 36)
- WDR43 (WD repeat domain 43)
- WDR46 (WD repeat domain 46)
- WDR74 (WD repeat domain 74)
- WDR75 (WD repeat domain 75)
- XRCC5 (X-ray repair cross complementing 5)
- ZNF622 (zinc finger protein 622)

GO term: preribosome
Any complex of pre-rRNAs, ribosomal proteins, and associated proteins formed during ribosome biogenesis.
Identifier: GO:0030684
Parent terms: is a ribonucleoprotein complex
Child terms with annotated genes: 90S preribosome (27); preribosome, large subunit precursor (17); preribosome, small subunit precursor (13); small-subunit processome (65)
